Dopamine glucuronide
Homo sapiens, Harmonizome dataset HMDB Metabolites of Enzymes

Link: http://www.hmdb.ca/metabolites/HMDB10329
Set type: metabolite
Association: protein-metabolite associations by manual literature curation
Measurement: association by literature curation

Genes (18):
- UGT1A1 (UDP glucuronosyltransferase family 1 member A1)
- UGT2B17 (UDP glucuronosyltransferase family 2 member B17)
- UGT1A7 (UDP glucuronosyltransferase family 1 member A7)
- UGT1A6 (UDP glucuronosyltransferase family 1 member A6)
- UGT2B28 (UDP glucuronosyltransferase family 2 member B28)
- UGT1A10 (UDP glucuronosyltransferase family 1 member A10)
- GUSB (glucuronidase beta)
- UGT2B4 (UDP glucuronosyltransferase family 2 member B4)
- UGT1A5 (UDP glucuronosyltransferase family 1 member A5)
- UGT2A1 (UDP glucuronosyltransferase family 2 member A1 complex locus)
- UGT1A8 (UDP glucuronosyltransferase family 1 member A8)
- UGT2B15 (UDP glucuronosyltransferase family 2 member B15)
- UGT1A9 (UDP glucuronosyltransferase family 1 member A9)
- UGT2B7 (UDP glucuronosyltransferase family 2 member B7)
- UGT1A4 (UDP glucuronosyltransferase family 1 member A4)
- UGT1A3 (UDP glucuronosyltransferase family 1 member A3)
- UGT2B11 (UDP glucuronosyltransferase family 2 member B11)
- UGT2A3 (UDP glucuronosyltransferase family 2 member A3)
